7-methylguanosine mRNA capping
Macaca mulatta, Gene Ontology annotations

The sequence of enzymatic reactions by which the mRNA 5' cap structure, an inverted 7-methylguanosine linked via a 5'-5' triphosphate bridge (m7G(5')ppp(5')X) to the first transcribed residue, is added to a nascent transcript. Additional methylation can occur on the ribose sugars of the first and second nucleotides adjacent to the m7G nRNA cap. These methylations are often referred to as N6,2'-O-dimethyladenosine (m6,2A) and N6,2'-O-dimethylguanosine (m6,2G), respectively.

Identifier: GO:0006370
Synonyms: 5' mRNA capping; 5'-end mRNA processing; mRNA capping
Parent terms: is a mRNA processing; is a 7-methylguanosine RNA capping
Aspect: biological process
Evidence codes: IBA biological aspect of ancestor; IEA electronic annotation

Genes annotated directly (6):
- RNMT (RNA guanine-7 methyltransferase): involved in, IBA; IEA
- NCBP1 (nuclear cap binding protein subunit 1): involved in, IEA
- CMTR2 (cap methyltransferase 2): involved in, IBA; IEA
- RAMAC (RNA guanine-7 methyltransferase activating subunit): involved in, IBA
- CMTR1 (cap methyltransferase 1): involved in, IEA; IBA
- RNGTT (RNA guanylyltransferase and 5'-phosphatase): involved in, IEA; IBA
